isopentenyl-diphosphate delta-isomerase activity
Gallus gallus, Gene Ontology annotations

Catalysis of the reaction: isopentenyl diphosphate = dimethylallyl diphosphate.

Identifier: GO:0004452
Synonyms: isopentenyl-diphosphate D-isomerase activity
Parent terms: is a intramolecular oxidoreductase activity, transposing C=C bonds
Aspect: molecular function
Evidence codes: IEA electronic annotation

Genes annotated directly (1):
- IDI1 (isopentenyl-diphosphate delta isomerase 1): enables, IEA
